# MINOCYCLINE

Organism: Homo sapiens
Source: DGIdb

Targets (8):
- CYP1A2 (cytochrome P450 family 1 subfamily A member 2): DTC
- CYP2C19 (cytochrome P450 family 2 subfamily C member 19): DTC
- CYP2C9 (cytochrome P450 family 2 subfamily C member 9): DTC
- CYP2D6 (cytochrome P450 family 2 subfamily D member 6 (gene/pseudogene)): DTC
- CYP3A4 (cytochrome P450 family 3 subfamily A member 4): DTC
- F2RL1 (F2R like trypsin receptor 1): DTC
- HLA-B (major histocompatibility complex, class I, B): PharmGKB
- NR1I2 (nuclear receptor subfamily 1 group I member 2): PharmGKB
